# response to salt stress

Organism: Caenorhabditis elegans
Source: Gene Ontology annotations
Aspect: biological process
Evidence codes: IMP mutant phenotype

Any process that results in a change in state or activity of a cell or an organism (in terms of movement, secretion, enzyme production, gene expression, etc.) as a result of a stimulus indicating an increase or decrease in the concentration of salt (particularly but not exclusively sodium and chloride ions) in the environment.

Genes annotated directly (1):
- lin-48 (Transcription factor ovo-like homolog lin-48): involved in, IMP PMID:14758362

Identifier: GO:0009651
Synonyms: response to ionic osmotic stress; salinity response
Parent terms: is a response to osmotic stress
